Organism: Rattus norvegicus
Source: Gene Ontology annotations
Aspect: molecular function
Evidence codes: IEA electronic annotation; IPI physical interaction; ISO sequence orthology

Genes annotated directly (3):
- Nradd: enables, IPI with Ngfr PMID:12095158
- Zfp110 (zinc finger protein 110): enables, IEA; ISO
- Ntrk1: enables, IPI with Ngfr PMID:9753156

GO term: neurotrophin p75 receptor binding
Binding to a neurotrophin p75 receptor.
Identifier: GO:0005166
Parent terms: is a neurotrophin receptor binding
